leaf vascular tissue pattern formation
Arabidopsis thaliana, Gene Ontology annotations

Vascular tissue pattern formation as it occurs in the leaf of vascular plants.

Identifier: GO:0010305
Parent terms: is a xylem and phloem pattern formation
Aspect: biological process
Evidence codes: IBA biological aspect of ancestor; IEA electronic annotation; IGI genetic interaction; IMP mutant phenotype

Genes annotated directly (30):
- AMP1 (Peptidase M28 family protein): acts upstream of or within, IGI with MP PMID:17553903
- AT2G32280 (GPI inositol-deacylase C, putative (DUF1218)): acts upstream of or within, IMP PMID:25149602
- DOT3 (Phototropic-responsive NPH3 family protein): acts upstream of or within, IMP PMID:18643975
- CVP2 (DNAse I-like superfamily protein): acts upstream of or within, IMP PMID:15100402; IGI with CVL1 PMID:19473324 | involved in, IEA
- TRN1: acts upstream of or within, IMP PMID:16531491
- VIK (VH1-interacting kinase): acts upstream of or within, IMP PMID:19000166
- HEN1 (double-stranded RNA binding protein-related / DsRBD protein-like protein): acts upstream of or within, IMP PMID:22623415
- BRL2 (BRI1-like 2): acts upstream of or within, IMP PMID:19000166
- NOV (Histidine kinase-, DNA gyrase B-, and HSP90-like ATPase family protein): acts upstream of or within, IMP PMID:19880797 | involved in, IBA
- LCR (Galactose oxidase/kelch repeat superfamily protein): acts upstream of or within, IMP PMID:22619471
- ZPR3 (binding protein): acts upstream of or within, IMP PMID:18055602
- DOT4 (Pentatricopeptide repeat (PPR) superfamily protein): acts upstream of or within, IMP PMID:18643975
- CYP71 (cyclophilin71): acts upstream of or within, IMP PMID:17704213
- AT4G02030 (Vps51/Vps67 family (components of vesicular transport) protein): involved in, IMP PMID:24757006
- DOT2 (SART-1 family): acts upstream of or within, IMP PMID:18643975
- AT5G43870 (auxin canalization protein (DUF828)): involved in, IBA
- TTL3 (tetratricopetide-repeat thioredoxin-like 3): acts upstream of or within, IMP PMID:19000166
- TRN2 (Tetraspanin family protein): acts upstream of or within, IMP PMID:16531491
- CVL1 (CVP2 like 1): acts upstream of or within, IGI with CVP2 PMID:19473324 | involved in, IEA
- NUC-L1 (nucleolin like 1): acts upstream of or within, IMP PMID:17369435
- MP (Transcriptional factor B3 family protein / auxin-responsive factor AUX/IAA-like protein): acts upstream of or within, IGI with AMP1 PMID:17553903 | involved in, IBA
- HYL1 (dsRNA-binding domain-like superfamily protein): acts upstream of or within, IMP PMID:22623415
- SUB (Leucine-rich repeat protein kinase family protein): acts upstream of or within, IMP PMID:22805005 | involved in, IBA
- AT3G22810 (auxin canalization protein (DUF828)): involved in, IBA
- FKD1 (FORKED 1): acts upstream of or within, IMP PMID:20626652 | involved in, IBA
- AGO1 (Stabilizer of iron transporter SufD / Polynucleotidyl transferase): acts upstream of or within, IMP PMID:22623415
- DOT1 (Glycine-rich protein family): acts upstream of or within, IMP PMID:18643975
- PCN (Transducin family protein / WD-40 repeat family protein): acts upstream of or within, IMP PMID:22158464
- DOT5 (C2H2-like zinc finger protein): acts upstream of or within, IMP PMID:18643975
- AT5G47440 (auxin canalization protein (DUF828)): involved in, IBA
